# nicotinate-nucleotide diphosphorylase (carboxylating) activity

Organism: Homo sapiens
Source: Gene Ontology annotations
Aspect: molecular function
Evidence codes: EXP inferred from experiment; IBA biological aspect of ancestor; IDA direct assay; IEA electronic annotation

Catalysis of the reaction: CO2 + diphosphate + nicotinate D-ribonucleotide = 5-phospho-alpha-D-ribose 1-diphosphate + 2 H+ + quinolinate.

Genes annotated directly (1):
- QPRT (quinolinate phosphoribosyltransferase): enables, EXP PMID:17868694; IDA PMID:17868694; IDA PMID:24038671; IDA PMID:3409840; 3 more

Identifier: GO:0004514
Synonyms: nicotinate-nucleotide pyrophosphorylase (carboxylating) activity
Parent terms: is a pentosyltransferase activity
